# Fam181b

Organism: Mus musculus
Source: miEAA, miRTarBase mature

microRNAs (2):
mmu-miR-124-3p mmu-miR-5101
